BLOC1S6
Homo sapiens, miEAA, NPInter mature

microRNAs (13):
hsa-miR-144-3p hsa-miR-3681-3p hsa-miR-200c-3p hsa-miR-181b-5p hsa-miR-655-3p hsa-miR-374c-5p hsa-miR-181c-3p hsa-miR-876-5p hsa-miR-4262 hsa-miR-181a-3p hsa-miR-181d-5p hsa-miR-216a-3p hsa-miR-3167
